Elevated expression in Fallopian secretory cells (cell type)
Homo sapiens, Human Protein Atlas

Genes (139):
- ADCY8 (adenylate cyclase 8): (cell type enhanced, 62.2 nCPM)
- ADRA2C (adrenoceptor alpha 2C): (cell type enhanced, 27.9 nCPM)
- ANKRD33B (ankyrin repeat domain 33B): (cell type enhanced, 194.7 nCPM)
- ANKRD65 (ankyrin repeat domain 65): (cell type enhanced, 43.4 nCPM)
- AR (androgen receptor): (cell type enhanced, 193.3 nCPM)
- ASRGL1 (asparaginase and isoaspartyl peptidase 1): (cell type enhanced, 324.9 nCPM)
- ATF3 (activating transcription factor 3): (cell type enhanced, 1313.3 nCPM)
- ATP6V1B1 (ATPase H+ transporting V1 subunit B1): (cell type enhanced, 16.3 nCPM)
- BBC3 (BCL2 binding component 3): (cell type enhanced, 120.3 nCPM)
- BCAM (basal cell adhesion molecule (Lutheran blood group)): (cell type enhanced, 491.6 nCPM)
- BCL10 (BCL10 immune signaling adaptor): (cell type enhanced, 215.5 nCPM)
- BHLHE41 (basic helix-loop-helix family member e41): (cell type enhanced, 162.2 nCPM)
- BIRC3 (baculoviral IAP repeat containing 3): (cell type enhanced, 529.9 nCPM)
- C19orf33 (chromosome 19 open reading frame 33): (cell type enhanced, 537.1 nCPM)
- C19orf81 (chromosome 19 open reading frame 81): (cell type enhanced, 27.1 nCPM)
- C2CD4C (C2 calcium dependent domain containing 4C): (cell type enhanced, 2.6 nCPM)
- C2orf15 (chromosome 2 open reading frame 15): (cell type enhanced, 1.3 nCPM)
- CALM2 (calmodulin 2): (cell type enhanced, 267.1 nCPM)
- CCL2 (C-C motif chemokine ligand 2): (cell type enhanced, 1595.7 nCPM)
- CCL20 (C-C motif chemokine ligand 20): (cell type enhanced, 263.2 nCPM)
- CCL7 (C-C motif chemokine ligand 7): (group enriched, 16.7 nCPM)
- CCND1 (cyclin D1): (cell type enhanced, 396.1 nCPM)
- CD22 (CD22 molecule): (cell type enhanced, 47.4 nCPM)
- CDC42EP1 (CDC42 effector protein 1): (cell type enhanced, 173.8 nCPM)
- CEBPD (CCAAT enhancer binding protein delta): (cell type enhanced, 1552.6 nCPM)
- CELSR2 (cadherin EGF LAG seven-pass G-type receptor 2): (cell type enhanced, 43.0 nCPM)
- CFI (complement factor I): (cell type enhanced, 12.7 nCPM)
- CHD9NB (CHD9 neighbor): (cell type enhanced, 261.6 nCPM)
- CHI3L1 (chitinase 3 like 1): (cell type enhanced, 79.8 nCPM)
- CITED4 (Cbp/p300 interacting transactivator with ED-rich tail 4): (cell type enhanced, 170.0 nCPM)
- CLCF1 (cardiotrophin like cytokine factor 1): (cell type enhanced, 67.6 nCPM)
- CLDN1 (claudin 1): (cell type enhanced, 412.8 nCPM)
- CLDN10 (claudin 10): (cell type enhanced, 242.1 nCPM)
- CLDN9 (claudin 9): (cell type enhanced, 7.6 nCPM)
- CLU (clusterin): (cell type enhanced, 6163.8 nCPM)
- CRIP2 (cysteine rich protein 2): (cell type enhanced, 247.2 nCPM)
- CRISP3 (cysteine rich secretory protein 3): (cell type enhanced, 2071.6 nCPM)
- CRTAC1 (cartilage acidic protein 1): (cell type enhanced, 106.2 nCPM)
- CSF3 (colony stimulating factor 3): (cell type enhanced, 40.2 nCPM)
- CTF1 (cardiotrophin 1): (cell type enhanced, 17.8 nCPM)
- CXCL1 (C-X-C motif chemokine ligand 1): (cell type enhanced, 634.4 nCPM)
- CXCL10 (C-X-C motif chemokine ligand 10): (cell type enhanced, 75.6 nCPM)
- CXCL11 (C-X-C motif chemokine ligand 11): (cell type enhanced, 16.1 nCPM)
- CXCL2 (C-X-C motif chemokine ligand 2): (cell type enhanced, 1778.6 nCPM)
- CXCL3 (C-X-C motif chemokine ligand 3): (cell type enhanced, 315.4 nCPM)
- CYP1B1 (cytochrome P450 family 1 subfamily B member 1): (cell type enhanced, 130.1 nCPM)
- CYSLTR2 (cysteinyl leukotriene receptor 2): (cell type enhanced, 17.8 nCPM)
- DAPL1 (death associated protein like 1): (cell type enhanced, 412.1 nCPM)
- DNLZ (DNL-type zinc finger): (cell type enhanced, 4.8 nCPM)
- DOK5 (docking protein 5): (cell type enhanced, 80.2 nCPM)
- EGR3 (early growth response 3): (cell type enhanced, 83.1 nCPM)
- EMX2 (empty spiracles homeobox 2): (cell type enhanced, 113.9 nCPM)
- ERF (ETS2 repressor factor): (cell type enhanced, 2.0 nCPM)
- ERP27 (endoplasmic reticulum protein 27): (cell type enhanced, 123.8 nCPM)
- ESR1 (estrogen receptor 1): (cell type enhanced, 405.0 nCPM)
- FAM107A (family with sequence similarity 107 member A): (cell type enhanced, 219.9 nCPM)
- FAM177B (family with sequence similarity 177 member B): (cell type enhanced, 52.0 nCPM)
- FAS (Fas cell surface death receptor): (cell type enhanced, 108.1 nCPM)
- FBXO21 (F-box protein 21): (cell type enhanced, 487.5 nCPM)
- FCRLB (Fc receptor like B): (cell type enhanced, 6.0 nCPM)
- FGF18 (fibroblast growth factor 18): (cell type enhanced, 17.8 nCPM)
- FOLR1 (folate receptor alpha): (cell type enhanced, 402.1 nCPM)
- GADD45A (growth arrest and DNA damage inducible alpha): (cell type enhanced, 675.2 nCPM)
- GAS6 (growth arrest specific 6): (cell type enhanced, 500.7 nCPM)
- GCSH (glycine cleavage system protein H): (cell type enhanced, 5.2 nCPM)
- GJA4 (gap junction protein alpha 4): (cell type enhanced, 101.3 nCPM)
- GPR12 (G protein-coupled receptor 12): (cell type enhanced, 6.8 nCPM)
- GPRC5C (G protein-coupled receptor class C group 5 member C): (cell type enhanced, 151.7 nCPM)
- HES4 (hes family bHLH transcription factor 4): (cell type enhanced, 433.5 nCPM)
- HLA-DMA (major histocompatibility complex, class II, DM alpha): (cell type enhanced, 111.4 nCPM)
- HOXB2 (homeobox B2): (cell type enhanced, 72.3 nCPM)
- HOXB6 (homeobox B6): (cell type enhanced, 3.3 nCPM)
- HRH1 (histamine receptor H1): (cell type enhanced, 218.7 nCPM)
- ID4 (inhibitor of DNA binding 4): (cell type enhanced, 628.7 nCPM)
- IER3 (immediate early response 3): (cell type enhanced, 70.2 nCPM)
- IFITM1 (interferon induced transmembrane protein 1): (cell type enhanced, 105.2 nCPM)
- IFITM3 (interferon induced transmembrane protein 3): (cell type enhanced, 2246.4 nCPM)
- IL15RA (interleukin 15 receptor subunit alpha): (cell type enhanced, 50.1 nCPM)
- IL17C (interleukin 17C): (cell type enhanced, 6.6 nCPM)
- IL4I1 (interleukin 4 induced 1): (cell type enhanced, 139.8 nCPM)
- ISYNA1 (inositol-3-phosphate synthase 1): (cell type enhanced, 345.4 nCPM)
- ITPKC (inositol-trisphosphate 3-kinase C): (cell type enhanced, 501.3 nCPM)
- KCNC3 (potassium voltage-gated channel subfamily C member 3): (cell type enhanced, 44.3 nCPM)
- KCNF1 (potassium voltage-gated channel modifier subfamily F member 1): (cell type enhanced, 5.1 nCPM)
- KCNK15 (potassium two pore domain channel subfamily K member 15): (group enriched, 121.5 nCPM)
- KLK8 (kallikrein related peptidase 8): (cell type enhanced, 31.4 nCPM)
- KRT18 (keratin 18): (cell type enhanced, 2769.1 nCPM)
- LPAR3 (lysophosphatidic acid receptor 3): (cell type enhanced, 36.4 nCPM)
- LRG1 (leucine rich alpha-2-glycoprotein 1): (cell type enhanced, 1.6 nCPM)
- LRRC55 (leucine rich repeat containing 55): (cell type enhanced, 1.4 nCPM)
- LTC4S (leukotriene C4 synthase): (cell type enhanced, 77.4 nCPM)
- LYPD1 (LY6/PLAUR domain containing 1): (cell type enhanced, 249.4 nCPM)
- MATR3 (matrin 3): (cell type enhanced, 3.6 nCPM)
- MMP7 (matrix metallopeptidase 7): (cell type enhanced, 784.2 nCPM)
- MRPS2 (mitochondrial ribosomal protein S2): (cell type enhanced, 93.6 nCPM)
- MSLN (mesothelin): (cell type enhanced, 685.4 nCPM)
- MYADM (myeloid associated differentiation marker): (cell type enhanced, 385.2 nCPM)
- NFKBID (NFKB inhibitor delta): (cell type enhanced, 116.7 nCPM)
- NPR1 (natriuretic peptide receptor 1): (cell type enhanced, 81.0 nCPM)
- NRARP (NOTCH regulated ankyrin repeat protein): (cell type enhanced, 111.1 nCPM)
- NRG3 (neuregulin 3): (cell type enhanced, 1487.7 nCPM)
- NXNL2 (nucleoredoxin like 2): (cell type enhanced, 79.6 nCPM)
- OBP2A (odorant binding protein 2A): (cell type enriched, 51.7 nCPM)
- OBP2B (odorant binding protein 2B): (cell type enhanced, 7.1 nCPM)
- OVGP1 (oviductal glycoprotein 1): (cell type enriched, 3283.3 nCPM)
- PGR (progesterone receptor): (cell type enhanced, 219.6 nCPM)
- PNOC (prepronociceptin): (cell type enhanced, 42.6 nCPM)
- PRSS22 (serine protease 22): (cell type enhanced, 18.1 nCPM)
- PTX3 (pentraxin 3): (cell type enhanced, 90.2 nCPM)
- RASL10B (RAS like family 10 member B): (cell type enhanced, 9.3 nCPM)
- RASSF9 (Ras association domain family member 9): (cell type enhanced, 105.1 nCPM)
- RBMXL1 (RBMX like 1): (cell type enhanced, 4.9 nCPM)
- REM1 (RRAD and GEM like GTPase 1): (cell type enhanced, 11.9 nCPM)
- RNASET2 (ribonuclease T2): (cell type enhanced, 266.5 nCPM)
- RRS1 (regulator of ribosome synthesis 1): (cell type enhanced, 8.6 nCPM)
- RSPO1 (R-spondin 1): (cell type enhanced, 23.2 nCPM)
- SBSPON (somatomedin B and thrombospondin type 1 domain containing): (cell type enhanced, 45.3 nCPM)
- SCARA3 (scavenger receptor class A member 3): (cell type enhanced, 168.0 nCPM)
- SEMA3B (semaphorin 3B): (cell type enhanced, 137.4 nCPM)
- SERTM1 (serine rich and transmembrane domain containing 1): (cell type enhanced, 14.8 nCPM)
- SGPP2 (sphingosine-1-phosphate phosphatase 2): (cell type enhanced, 342.8 nCPM)
- SINHCAF (SIN3-HDAC complex associated factor): (cell type enhanced, 115.3 nCPM)
- SLC28A3 (solute carrier family 28 member 3): (cell type enhanced, 67.1 nCPM)
- SLC7A2 (solute carrier family 7 member 2): (cell type enhanced, 278.6 nCPM)
- SLITRK5 (SLIT and NTRK like family member 5): (cell type enhanced, 22.0 nCPM)
- SNRPD3 (small nuclear ribonucleoprotein D3 polypeptide): (cell type enhanced, 51.9 nCPM)
- SOX17 (SRY-box transcription factor 17): (cell type enhanced, 113.7 nCPM)
- SOX3 (SRY-box transcription factor 3): (group enriched, 38.4 nCPM)
- TFPI2 (tissue factor pathway inhibitor 2): (cell type enhanced, 406.3 nCPM)
- TMEM238 (transmembrane protein 238): (cell type enhanced, 284.0 nCPM)
- TMPRSS3 (transmembrane serine protease 3): (cell type enhanced, 27.9 nCPM)
- TNFAIP2 (TNF alpha induced protein 2): (cell type enhanced, 420.9 nCPM)
- TNFRSF12A (TNF receptor superfamily member 12A): (cell type enhanced, 706.9 nCPM)
- UGT2B7 (UDP glucuronosyltransferase family 2 member B7): (cell type enhanced, 406.9 nCPM)
- VTCN1 (V-set domain containing T cell activation inhibitor 1): (cell type enhanced, 103.4 nCPM)
- WDR77 (WD repeat domain 77): (cell type enhanced, 18.3 nCPM)
- WNT10A (Wnt family member 10A): (cell type enhanced, 10.8 nCPM)
- ZC3H12A (zinc finger CCCH-type containing 12A): (cell type enhanced, 146.3 nCPM)
- ZNF503 (zinc finger protein 503): (cell type enhanced, 1.0 nCPM)
